Organism: Mus musculus
Source: miEAA, GO Annotations indirect mature

microRNAs (2):
- mmu-miR-149-5p
- mmu-miR-425-5p

microRNA set: telomeric repeat-containing RNA binding (GO:0061752)
